Organism: Caenorhabditis elegans
Source: Alliance of Genome Resources curated wild-type expression

Genes expressed here (16):
- unc-29 (Acetylcholine receptor subunit beta-type unc-29): (Nematoda Life Stage, in situ reporter) PMID:21423722
- rig-6 (Contactin rig-6): (Nematoda Life Stage, in situ reporter) PMID:23123963
- tni-3 (Troponin I 3): (Nematoda Life Stage, RNA in situ) PMID:14747334
- plx-1 (Sema domain-containing protein): (Nematoda Life Stage, in situ reporter) PMID:15073148
- unc-7 (Innexin;Innexin unc-7): (Nematoda Life Stage, in situ reporter) PMID:26156999
- egl-5 (Homeobox protein egl-5): (Nematoda Life Stage, immunohistochemistry) PMID:10049576
- acr-16 (Acetylcholine receptor subunit alpha-type acr-16): (Nematoda Life Stage, in situ reporter) PMID:21423722
- gsa-1 (Guanine nucleotide-binding protein G(s) subunit alpha): (Nematoda Life Stage, in situ reporter) PMID:9272860
- lev-11 (Levamisole resistant protein 11;Tropomyosin;Tropomyosin isoforms a/b/d/f;Tropomyosin isoforms c/e): (Nematoda Life Stage, in situ reporter) PMID:7666414
- unc-38 (Acetylcholine receptor subunit alpha-type unc-38): (Nematoda Life Stage, in situ reporter) PMID:21423722
- etr-1 (RRM domain-containing protein): (Nematoda Life Stage, in situ reporter) PMID:10556089; (Nematoda Life Stage, in situ reporter) PMID:21611156
- unc-63 (Acetylcholine receptor subunit alpha-type unc-63): (Nematoda Life Stage, in situ reporter) PMID:21423722
- unc-45 (UNC-45/Cro1/She4 central domain-containing protein): (Nematoda Life Stage, in situ reporter) PMID:10648570
- ccpp-1 (Cytosolic carboxypeptidase 1): (Nematoda Life Stage, in situ reporter) PMID:21982591
- cysl-1 (Cysteine synthase 1): (Nematoda Life Stage, in situ reporter) PMID:22405203
- smp-1 (Sema domain-containing protein;Semaphorin-1A): (Nematoda Life Stage, in situ reporter) PMID:11959817

Structure: gubernacular erector muscle
Identifier: WBbt:0005824
Parent terms: is a gubernacular muscle
